positive regulation of response to salt stress
Arabidopsis thaliana, Gene Ontology annotations

Any process that activates or increases the frequency, rate or extent of response to salt stress.

Identifier: GO:1901002
Synonyms: activation of response to ionic osmotic stress; activation of salinity response; positive regulation of response to ionic osmotic stress; positive regulation of salinity response; up regulation of response to ionic osmotic stress; up regulation of response to salt stress
Parent terms: is a positive regulation of response to stimulus; is a regulation of response to salt stress
Regulates: positively regulates response to salt stress
Aspect: biological process
Evidence codes: IDA direct assay; IEA electronic annotation; IGI genetic interaction; IMP mutant phenotype

Genes annotated directly (18):
- AT1G29060 (Target SNARE coiled-coil domain protein): acts upstream of or within, IMP PMID:25689889
- AT3G04970 (DHHC-type zinc finger family protein): involved in, IEA
- AT3G44160 (Outer membrane OMP85 family protein): acts upstream of or within, IMP PMID:30792274
- AT5G06210 (RNA binding (RRM/RBD/RNP motifs) family protein): involved in, IMP PMID:24413693
- BPC1 (basic pentacysteine1): acts upstream of or within, IGI with BPC2 PMID:33276159
- BPC2 (basic pentacysteine 2): acts upstream of or within, IGI with BPC1 PMID:33276159
- C2 (Calcium-dependent lipid-binding (CaLB domain) family protein): involved in, IMP PMID:23550829
- DAL1 (E3 Ubiquitin ligase family protein): acts upstream of or within, IMP PMID:30792274
- FLP (Duplicated homeodomain-like superfamily protein): involved in, IMP PMID:21105921; IEA
- MEE27 (Transcription factor jumonji (jmj) family protein / zinc finger (C5HC2 type) family protein): involved in, IMP PMID:25009544
- MYB100 (myb domain protein 100): involved in, IEA
- MYB20 (myb domain protein 20): involved in, IMP PMID:23660402
- MYB22 (myb domain protein 22): involved in, IEA
- MYB88 (myb domain protein 88): involved in, IMP PMID:21105921; IEA
- SK 11 (shaggy-related kinase 11): acts upstream of or within, IMP PMID:22885737
- SLT1 (HSP20-like chaperones superfamily protein): involved in, IDA PMID:34571915
- TIL (temperature-induced lipocalin): involved in, IMP PMID:24028869
- WRKY8 (WRKY DNA-binding protein 8): involved in, IMP PMID:23451802
